Organism: Canis lupus familiaris
Source: Gene Ontology annotations
Aspect: biological process
Evidence codes: IBA biological aspect of ancestor; IEA electronic annotation; IMP mutant phenotype; ISS sequence or structural similarity

Genes annotated directly (6):
- A0A8I3Q4R3: involved in, IBA; IEA
- AKIRIN1 (akirin 1): involved in, IBA; IEA
- MSTN (myostatin): involved in, ISS; IEA
- OCLN (occludin): involved in, IMP (occurs in kidney epithelial cell; part of epithelial cell migration) PMID:20152177
- RAC2 (Rac family small GTPase 2): involved in, IBA; IEA
- RAC3 (Rac family small GTPase 3): involved in, IBA

Genes annotated directly: involved in, IEA (5):
- NCKAP1 (NCK associated protein 1)
- WNT1 (Wnt family member 1)
- AVIL (advillin)
- WASF2 (WASP family member 2)
- TWF2 (twinfilin actin binding protein 2)

GO term: positive regulation of lamellipodium assembly
Any process that increases the rate, frequency or extent of the formation of a lamellipodium, a thin sheetlike extension of the surface of a migrating cell.
Identifier: GO:0010592
Parent terms: is a regulation of lamellipodium assembly; is a positive regulation of plasma membrane bounded cell projection assembly; is a positive regulation of lamellipodium organization
Regulates: positively regulates lamellipodium assembly
